# mediodorsal nucleus of thalamus

Organism: Homo sapiens
Source: Harmonizome dataset Allen Brain Atlas Prenatal Human Brain Tissue Gene Expression Profiles
Set type: tissue
Association: gene-tissue associations by differential expression of gene across tissues
Measurement: gene expression by microarray

High expression (879):
ZFP42, PPP4R4, TRH, DDHD2, QRFPR, FRAS1, SMIM43, MB, PP12613, NEK7, ACYP1, ADGRE3, C1orf53, FIGN, IER3, CMSS1, LHX9, UPRT, ATP6V1G3, DENND1B, RSRC1, CREB3L3, PANK3, GGH, ZCCHC17,
GLRA3, NDFIP1, SLITRK6, ERC2, NAMPT, TAMM41, CIT, GGTA1P, UGT1A9, TXN, LIG4, SERPINB2, S100A6, GBX2, RAB3A, JAZF1, OPRM1, MYL7, HSD11B2, RIMS2, WLS, COX7A2, RRAGB, DNAH14, PIGA,
ANOS1, COPRS, TC2N, ATP1B3, SMPDL3B, RAB3C, PLAAT2, SPACA7, CHST1, LIN7A, FLJ32790, DUSP6, CCNB3, FGF19, KCNK17, LOC392145, FBLN5, KITLG, ZFAND4, TANC1, PPP2CB, BLOC1S2, SRSF12, CAPZA3, GRM4,
PPM1N, ABHD12B, CATSPERB, CCDC148, SLC25A15, B3GNT3, NDUFB1, PLCG2, EIF4G2, NME2P1, KDM4D, B3GLCT, PRKCD, TRPM6, UBE2A, NTNG1, RCHY1, RARS1, TRMT1L, C20orf204, RAB27B, ACSL3, PARM1, DYRK3, HMGCS1,
ATP5MK, CPNE4, TBC1D8, C6orf52, OLFM1, ACTRT3, NRN1, SQLE, SH2D5, SETD9, ZC2HC1B, PIK3R3, RGS16, GALR1, NEGR1, RGMB, LINC02716, PKIA, ANXA3, TMC6, SUPT3H, TTC9, DIXDC1, TMEM232, SLC41A2,
HACD1, PRKAG2, SLC35G2, KCNA4, ERO1A, FAM13B, C11orf87, TES, TMEM215, ATP5F1E, PRTN3, METTL5, F11, ZNF702P, SUMO3, CLYBL, NME2, TFCP2, SYT9, RHEBL1, RSPO4, HSPH1, OTULINL, NKD1, XKR7,
EPHA1, COG6, KPNA4, CFAP36, CALML3, ANKRD7, IL22RA1, B3GALNT1, NAGS, MEAF6, ULK4P3, MAN2A1, TLN2, VWC2L, IZUMO4, FAM204A, RHEB, BSPRY, LOC643201, RPS6KC1, OR4X1, SHOX2, ACTR3C, SCOC, SYNPO2,
DPYS, CDC42SE2, PADI2, NFU1, EHD4, NXPH1, NQO1, TPD52, WDSUB1, COX6C, CRTAC1, LRCOL1, SPTSSB, ATP2C1, CACNA2D3, CFAP144P1, ZIC4, DRD2, C1orf198, TCF7L2, BDNF, MRPS31, ARMC9, SPATA31F3, RNF220,
PPCS, XIAP, RTP1, DNAL1, ACAT2, MATN3, LYRM2, MYOT, MYO3B, ATP6V0B, SETDB2, HSBP1, YWHAQ, TMEM126A, ARHGEF26, KCMF1, STARD4, NPTXR, LINC00312, SAMD5, DMKN, CDC42, TLDC2, AIG1, UQCC6,
OSGIN2, DYNLT3, SEC23A, GBA3, PLPP2, GFPT1, GRIN3A, GOLGA1, HDC, HSD3B7, TBC1D19, TPH2, NIPSNAP3A, MINDY3, TRAPPC10, PGRMC1, RAB33B, ITGB1BP2, CLRN1, PRODH, ARHGEF16, DOK4, KRTDAP, RHOQ, ZFP28,
WDR11, CCNYL1, SUSD5, OTUB2, CCDC90B, CBX5, CLMN, UBQLN2, SEC11C, RAB11A, C3orf70, RIPPLY1, ANKRD20A5P, MLN, LOC90246, IGSF10, ATAD1, DTNBP1, ZCRB1, MYL6, CDK8, ZFP2, PLEKHB1, RASSF7, PIGC,
PRKRA, WDR41, STPG1, XKR9, CRYBG2, CTNNB1, VTCN1, CPNE9, EPHB3, RALA, KCNK10, SLC66A3, MTHFS, MYL12B, SLC38A8, EPCIP, FOXP2, MRGPRX1, OPTN, CDC42EP2, ZNF329, COMMD1, ATP5MC3, LOC100129781, MGC16025,
S100A7, CTNS, USP6, DNAJC10, TOM1L1, KLHL5, RD3, PSMC1, RIOK3, MESP2, FRY, PFKFB1, CCDC68, MEF2A, MAL2, PTPN3, PRXL2C, SCD, AP3M2, TYRO3, TARS1, ERGIC1, MRPL1, TRIM2, VASN,
RPS6KA1, NAA80, UBE2D2, C2orf69, SLC16A14, TMEM51, ITFG1, ENHO, TBCA, RAMAC, STARD3NL, RGPD4-DT, SCAI, B3GALT4, STRA13, TP53I3, TRIM32, PROX1, REG1A, EIF4E, PRIMA1, POMP, TNIP3, VPS13C, NDUFS4,
NAP1L6P, ANO2, TPM1, GALNT14, TMOD3, SESTD1, ATP5MG, RAB6D, KLK10, NPR1, HABP2, DYNLT2B, ELFN1, MTURN, GUCY1A1, SPEF2, JCAD, KCNH6, GSKIP, FZD10-AS1, ASB2, MORF4L1, CHMP2B, DOLPP1, LAMA5,
INTS13, MC4R, TMEM52, UBL5, SLC9A6, SYNE3, ZIC1, PFKL, UQCC2, RAP1GDS1, SLC17A6, LRFN5, BTBD10, TMEM41A, TCEAL7, DR1, TIMM23, STRAP, IGFBP6, MPP4, NDUFA1, ZFYVE21, RAB10, KRT18P55, DPY30,
NBDY, GADD45GIP1, ARG2, DSTN, GK, KRAS, CLCN5, CATSPERE, STAC, EXOSC9, FAM241B, TMEM245, ATP11C, BCL3, TP53AIP1, KLHL13, FCMR, DDX1, WASHC2A, LMBR1, RORA, CHI3L2, AKAP5, NECAP1, OPRK1,
FAM177A1, IMPG2, HEBP2, FZD10, RPAP3, KATNAL1, DCAF17, PMS2P2, NCR2, SYCP1, ANKRD20A3P, MCF2, DYNC1LI1, FBXW2, COL25A1, NRXN1, C8G, OXCT1, WASF1, GRIA4, MYBPC2, IP6K3, ADGRD1, GRB14, ANKRD42,
PIGF, HERC1, LEF1, LRRC39, ZDHHC12, ARF4, OPN1SW, FNBP1L, ZFHX4-AS1, ARPC2, KRTAP4-6, PCLO, PTPN20, FKBP3, IGSF21, COL6A6, PRRG1, MXRA5, DPP10, KIAA0232, BEX1, HPGD, DONSON, ARL6IP1, FLVCR1,
GHITM, LRRN1, OPRL1, LOC644852, FOXA1, KLLN, ZIC5, SEC24B, ADGRA1, EPHA6, NMS, AKAP12, PSMC6, LRRTM3, ADM2, C4orf33, SYNDIG1L, CHST2, WNT2, ARHGAP27P1, WHR1, MTMR2, RUSC1-AS1, ZIC2, LRRIQ4,
TUFT1, PDZRN4, DYNC1H1, COPS9, PSMA3, RNF11, LOC100132240, FUT1, ANKRD30B, VAT1, YAF2, BBS7, SPIN1, PTS, BMPER, MYOM2, CHGB, SLC25A5-AS1, NTAQ1, LYZL1, TRMT10A, CD247, CYLD, MYF6, LRRC40,
SERPINA4, GGCT, FIGNL2, USP32, PKP4, SPA17, MDS2, SH3GLB1, PIGP, ATG5, CCDC125, TMEM120A, CD55, GPA33, MAP1LC3BP1, ENTPD2, SORCS2, PEX11A, COX6A2, MAP1LC3B, AP3S1, IFTAP, MEI1, TPD52L1, CD83,
ECPAS, CRY1, TRUB1, ABCB10, RAP1B, RALB, RABEP1, MFSD11, EFCAB3, SLC66A1LP, RBPMS2, CRIP1, FAM209A, ANKIB1, N4BP3, MRPS10, EPB41L4B, C17orf75, DEFA5, CA10, RNF125, FAM229B, CHKA, HINT1, PPP3CB,
SMARCA1, MLF1, CYP19A1, KCNJ11, ZNHIT3, GET1, CYFIP2, C1orf141, TUSC3, CCR6, ATPSCKMT, PAX2, MTMR9, DYNLT1, NDUFAF4, TSGA10IP, PCSK1, FZD9, SEMA4F, TMEM65, CAPRIN2, ASCL4, SMC6, C1QTNF9, POLR3G,
KLK13, UBE2N, MZT1, TMC7, GLRX3, CMPK2, YIPF5, NOL3, MRPL3, PRKAR2B, KICS2, FGF7P6, TMEM260, NMNAT1, NOD2, CD8B, ZNG1E, MYO16, ABR, ZFP90, WDR26, CMAS, PKDREJ, DNAJA4, MAN1C1,
CRYBA2, TMPRSS15, NLGN4X, HTR7, EGFEM1P, GCC2, RXFP4, PRR16, MARCHF11, SOD2, MAP3K21, ANO5, SNCA, CPSF4L, ATP4A, GRB10, LRRFIP2, SOST, RASL10B, ACBD6, RRAS2, FAM185A, SPATA22, SPOCK1, IRF5,
AAGAB, CRTAM, FHAD1, CDKN1C, TBC1D12, CCT6B, CFAP91, TMEM242, SLFN14, CAMK2N1, PLA2G12A, TMEM106C, RAB6A, TMEFF2, RRAD, PGAP4, VCPKMT, NDUFS5, MSX2P1, TNFSF9, COX17, DDHD1, PM20D2, ZNF354A, SCO1,
C1orf52, HOMER2, KRTAP3-1, RGS2, CLTC, XPA, ARID5B, C22orf42, PRKCQ, LRRC74B, TCERG1L, NLGN4Y, PLA2G10, VASP, USP14, GPR50, AARSD1, CNKSR3, PALM2AKAP2, HMGCR, COPS5, AMZ2, LOC729732, KIF21A, PDE5A,
DKK2, B3GAT2, LOC401176, INPP5A, CTNNBIP1, SCRN3, CCNL2, TSPAN17, PCGF3, DNAAF4, KCTD4, TUBE1, ENTREP3, ECHDC1, TMEM163, SLC5A12, PDGFB, STS, GDPD5, ITPK1, NUPR2, HRH3, SLC36A4, CNTN5, RGS13,
LIN7C, SLIRP, MRPL35, CACHD1, PBDC1, LOC100133211, KRTAP19-6, TMSB10, MTMR8, DMBX1, PTP4A3, RAB18, SDC1, TSPYL6, GPX1, SESN1, TTPAL, GEMIN2, LSM11, DHRS4-AS1, OC90, DMPK, COX6B2, SLC25A14, SIRT1,
ANKRD20A8P, MORF4, NAPG, PIR, FAM161A, DKK4, TPMT, AP2B1, NEXMIF, EMB, KRT18P65, DRC9, CPEB2, HRK, EEA1, SNX14, HMGN3-AS1, SERPINB3, FAM47E, SNTB1, SCAPER, TNNC1, ADNP2, TTC13, CEACAM4,
PSTPIP1, TINCR, PYY, CERS6, PLPP1, SNN, CLCN6, DNASE2B, CLN8, PHOSPHO2, CRYZ, ANXA8, AGTPBP1, VANGL1, CHRM4, TRAPPC6B, SLC6A18, SKP1, CTXN3, RNF175, TTC29, ACTC1, PDZK1, LOC100289361, COX11,
NEFL, PRKAR2A, PLAAT3, TPK1, LINC00467, LYPLAL1, SOCS3, VEGFD, TMOD4, CYRIB, SLC16A10, CLUL1, RFK, KRT18, ELMO3, M1AP, BEX3, BMAL2, ZNF114, SLC25A33, CFAP92, NBL1, LMNTD2, C9orf40, ZNF423,
AGFG1, FGF21, KCNMB2, IQCH, SLC6A4, THOC7, BMS1P12, NTAN1, ICA1, IGFBP5, UNC13A, SPATA33, TRABD2A, SLC1A4, COA3, FAM20C, TMCC2, KCND2, NECAB2, CD200, ITGA9, NIPSNAP3B, ZNF774, GGPS1, TAB3,
ARHGAP26, OR2L13, SCN9A, PERP, CDRT15P3, ELAPOR2, CFAP61, RHBG, PIP5KL1, COXFA4, CFAP206, FAM184A, C5orf52, NUDT2, ALDH1B1, DDX25, MPPE1, PPP1R36, ALG6, FAM238C, CASK, FLG, PCDH10, RINL, LRRC49,
ENAH, COPG2, PIERCE1, MCFD2

Low expression (551):
MLEC, PXDN, GPR137B, RPS6KA3, IER2, HSD17B10, TNIP1, WASHC5, PLEKHG4, TLE4, ZBTB16, SIPA1L1, RGL1, CZIB, SMOX, NENF, TTC28, GNG7, SDF2L1, NFATC3, SDCCAG8, RNASEL, FMC1, REST, NMNAT3,
SALL4, GLA, MXD4, SPSB1, MOB2, SATB1, INTS7, QTRT2, ADAMTS9, SMIM7, RPL13, PIK3IP1, ZNF577, NFIX, CTBP2P4, NPY, DCAF8L2, THEM6, SIGIRR, LZTS1, LMO4, MCM7, FBF1, POM121L9P, RAB11FIP5,
LOC729915, ADCY2, GCDH, SLC16A9, SSBP2, ARID1B, THYN1, ST18, NR2C2, ST8SIA5, SUPT4H1, EDEM1, PHYHIPL, FOSL2, HTR3A, LHX6, TRMT10B, KLF5, C14orf93, ARIH2, SPEN-AS1, IGFBP4, AARS2, RPL3, SORL1,
GEMIN5, FGFBP3, POP5, TCF4, IGDCC3, CRSP8P, ATP5MC2, CRYL1, PRKCA, STX10, TAB1, SAP30L, MED27, HOMER3, GPD1, COX20, CHAF1A, MIRLET7BHG, SYNDIG1, SIDT2, INSR, RPL10A, SEMA3B, TIAM1, SRP68,
CRTC2, LIAS, SPRY2, PNRC1, LARGE1, VAV2, FBH1, LOC440311, PDPR, ALG13, BMS1P2, KMO, MPV17, ID2, IL10RB, PLPBP, LINC02873, ZNF536, B4GALNT2, CDK4, GRIA3, EPOP, MTR, ZNF609, POU3F1,
SPR, MACROD1, SIAH3, LMF1, SUGCT, DNAJC1, LGALS9C, IRS1, EPB41L3, ARID5A, PTCH1, H1-2, BCL6, WWTR1, PPIF, RPL7A, NCAPD2, SMAD9, FOXN3, NCKAP5, TMEM196, RELA, ELL2, MYH9, SPATA18,
C6orf47, SPSB4, ECE1, CTDSP2, UTS2, ACIN1, H2BC18, PRTFDC1, DSCAML1, PLS3, DDRGK1, HHLA1, NSUN5, CORO2B, KLHL24, FZD2, BCKDHA, FPGS, NR3C2, RBPMS, ZNF793, HDAC1, ASCL1, MIDEAS, PRDX1,
PATZ1, MAN2C1, SLC35A3, RACK1, ZC3H18, FGFR2, ISLR2, STX5, ATRN, NPTX1, MOSPD1, NOP53, PDGFC, GPRC5B, DAB1, KIAA1217, WDR13, RPL13AP5, ISG20L2, HSP90B1, PPIE, KLHL21, INO80C, ZNF524, FMO1,
SNX1, PHC2, MFSD2A, SLC9A3-OT1, MAD1L1, TSEN34, TXNDC12, OR10J3, PAICS, MGC70870, ALG12, NUMA1, SLC27A6, GTPBP8, NFIB, AKT1S1, SLC32A1, H1-10, PGGT1B, VPS37A, UTP11, RPL29P2, ARHGEF10, SLC25A5P1, EEF2,
CRTAP, ERGIC3, C11orf96, EGR2, DBT, MSX1, TMEM80, RPL3P2, MRPL43, H2AC7, GAS5, CXCR4, JMJD1C-AS1, QTMAN, SLK, DHX38, CPXM1, INTS10, MN1, SPON2, TSEN54, DMRTA2, KRT7, GSE1, SNHG32,
MEIS1, GRIN2A, RPL13AP6, ITGAL, LOC730183, PALMD, LOC171391, HIF3A, PDE6B, ARHGAP31, TCF12, ID3, UBXN1, SCGN, NVL, UBALD2, BBX, IFT46, SWSAP1, TRIM41, FAM13A, GAA, FAM217B, RPL28, LRRFIP1,
KRT71, SRSF9, NCOA3, CCT3, RPL29, RPL7L1, RPS10P7, FASTKD3, PXDC1, PDCD7, ANLN, ZKSCAN1, AGGF1, SCARB1, GADD45A, OR7E5P, NUP93, SZT2, KANSL1L, UIMC1, PHF2, PDIA4, DERA, POLDIP3, DOK5,
RIPOR2, IL18BP, VGLL4, EPB41, ANKK1, PPP2R5A, WDR59, WNT7A, LRTOMT, RHBDD1, RPL18, PABIR2, SLC16A1, SEPSECS, HELB, CCS, P2RY1, NSUN2, EPB41L2, HPDL, ARHGEF19, POU3F3, CDK9, SF3B5, OGDH,
TK2, CD7, PGM1, EPB41L4A-AS1, MYLIP, ESRRA, SEMA3F, ILDR1, BHLHE22, DUSP29, KCTD15, RNF31, POLR2C, PHACTR1, L3MBTL4, CISH, ZNF473, TOR3A, TMEM94, ERBB4, SFRP2, NOP9, H2AC19, LAGE3, GSTT2,
LOC401242, XPNPEP2, SPACA6, CTNNA1, EPHB1, FRAT2, SLC25A6, CCDC163, PSMG2, UNC5D, SLC25A5, PCDHB12, VPS54, CTSD, SNORD81, EIF3K, NR4A2, GTF3C2, EIF3D, PID1, ARSB, CIRBP, C1QL1, TMEM71, LOC390282,
SLC41A1, ZSCAN26, LINC01102, SLC22A6, ANKHD1-EIF4EBP3, YTHDF1, KCNJ2, CIAO1, PLXND1, CAP2, BAIAP2, LOC442572, CNOT10, TMEM207, TMEM184C, GPR107, DEPDC5, GGTLC1, HYI, ZNF707, DPH2, EEF1G, GNG5, PCDHB3, EIF3F,
TXN2, ZNF667, STXBP2, LINC00260, CA1, GLYCTK, SIRAL2, HLA-F, FBLN1, NUDT4, HSPBAP1, FLACC1, IGFBP2, CLN6, OVCA2, ATF1, SMA4, ASPRV1, PARP1, GATAD2A, PLAG1, SAP30, IFT140, DHX8, KCNS3,
RPL13A, PATL1, EZR, ZEB2, FAM168B, ANP32CP, WRAP73, KLHL25, GAS2L1, ELAC2, XRCC3, PRPF8, DHFR2, CGB5, AUNIP, THSD7B, MPPED1, GALNS, TSHZ3, ZBTB17, CPLX2, CHRDL1, SHE, ANTXR1, IFI44,
HIC1, TAGLN2, H2AC15, AADAC, RBM38, SCAMP2, PRKD2, SLC44A1, DCHS2, LYLDT1, TGM2, FBLN2, PPP2R3B, OR8K1, BCS1L, OPHN1, ATP2B2, GEMIN4, RRP8, NOTUM, APBA3, GMEB1, LOXL2, DRG2, CTBP2,
GPR139, LMO3, PRMT5, RHOBTB3, PARP14, PADI6, SDHD, NFYC, YJU2B, RBBP6, NTN4, FOXB2, NEUROD2, DEF6, SBK2, AP3M1, CAPN8, ALPK3, ABT1, EPHA5, JUN, PPIB, OSGEP, NOC2L, MAPK12,
ATXN7, LOC90834, PTPN14, ANGEL1, SHC3, IPO5P1, LINC02693, OSBPL6, PRPF19, GPATCH3, OXLD1, PEX6, SOX8, DGAT1, PRKD1, CSAD, SLC16A2, RPS3, FBXL12, H2AC12, UGT2B7, CYP2D6, ROBO4, EFS, NME4,
STAG3L2, VAX1, TMEM79, JTB, TCIM, STK10, NOA1, PENK, SCARA3, DCLK2, BOD1L1, RPL6, ODC1, ZNF282, DLX2, GUCD1, COQ8B, C6orf89, CARINH, MGC27382, BMP6, ELOVL2, ZBED3, C9orf85, H3C4,
HLA-B
